Phenotype: incomplete cell wall disassembly at cell fusion site
Species: Schizosaccharomyces pombe
Database: PomBase single-locus phenotype annotations
Description: A cellular process phenotype in which the cell wall is broken down to a lesser extent than in wild type at the site of cell-cell fusion during mating.
Identifier: FYPO:0004806
Synonyms: incomplete cell wall disassembly at cell fusion site during conjugation with cellular fusion; incomplete cell wall disassembly at cell fusion site during mating; incomplete cell wall disassembly at cell-cell fusion focus; incomplete cell wall disassembly at cell-cell fusion site; incomplete fungal-type cell wall disassembly at cell fusion site; incomplete fungal-type cell wall disassembly involved in conjugation with cellular fusion
Parent terms: is a abnormal cell wall organization; is a abnormal cell wall disassembly at cell fusion site

Genes whose perturbation gives this phenotype (275):
- aar2: aar2delta (deletion, microscopy) PMID:28410370
- aat1: aat1delta (deletion, microscopy) PMID:28410370
- abo1 (ATPase histone chaperone Abo1): abo1delta (deletion, microscopy) PMID:28410370
- acp2: acp2delta (deletion, microscopy) PMID:28410370
- agn1: agn1delta (deletion, microscopy) PMID:28410370
- aim21: aim21delta (deletion, microscopy) PMID:28410370
- alp16: alp16delta (deletion, microscopy) PMID:28410370
- aly3: aly3delta (deletion, microscopy) PMID:28410370
- are2: are2delta (deletion, microscopy) PMID:28410370
- arp1: arp1delta (deletion, microscopy) PMID:28410370
- arp10: arp10delta (deletion, microscopy) PMID:28410370
- arp9: arp9delta (deletion, microscopy) PMID:28410370
- ash2: ash2delta (deletion, microscopy) PMID:28410370
- ast1: ast1delta (deletion, microscopy) PMID:28410370
- atg2402: atg2402delta (deletion, microscopy) PMID:28410370
- atp10 (F1-F0 ATPase assembly protein): atp10delta (deletion, microscopy) PMID:28410370
- bit61: bit61delta (deletion, microscopy) PMID:28410370
- bqt1: bqt1delta (deletion, microscopy) PMID:28410370
- bro1: bro1delta (deletion, microscopy) PMID:28410370
- cao2: cao2delta (deletion, microscopy) PMID:28410370
- cbp8: cbp8delta (deletion, microscopy) PMID:28410370
- chl1 (ATP-dependent DNA helicase Chl1): chl1delta (deletion, microscopy) PMID:28410370
- chs2 (chitin synthase-like protein 2): chs2delta (deletion, microscopy) PMID:28410370
- cis4: cis4delta (deletion, microscopy) PMID:28410370
- cld1 (cardiolipin-specific phospholipase Cld1): SPAC6G10.03cdelta (deletion, microscopy) PMID:28410370
- cmb1: cmb1delta (deletion, microscopy) PMID:28410370
- cnt5: cnt5delta (deletion, microscopy) PMID:28410370
- coa4: coa4delta (deletion, microscopy) PMID:28410370
- coq5: coq5delta (deletion, microscopy) PMID:28410370
- csc1 (FHA domain-containing protein): csc1delta (deletion, microscopy) PMID:28410370
- csc4: csc4delta (deletion, microscopy) PMID:28410370
- csn5: csn5delta (deletion, microscopy) PMID:28410370
- csr101: csr101delta (deletion, microscopy) PMID:28410370
- csr103: csr103delta (deletion, microscopy) PMID:28410370
- cuf1: cuf1delta (deletion, microscopy) PMID:28410370
- cul3: cul3delta (deletion, microscopy) PMID:28410370
- cyp8 (cyclophilin family peptidyl-prolyl cis-trans isomerase Cyp8): cyp8delta (deletion, microscopy) PMID:28410370
- dcd1: dcd1delta (deletion, microscopy) PMID:28410370
- dcr2: dcr2delta (deletion, microscopy) PMID:28410370
- ddb1 (protein Ddb1): ddb1delta (deletion, microscopy) PMID:28410370
- dep1 (Rpd3L histone deacetylase complex subunit, Sds3-like family protein Dep1): dep1delta (deletion, microscopy) PMID:28410370
- dga1: dga1delta (deletion, microscopy) PMID:28410370
- dic1: dic1delta (deletion, microscopy) PMID:28410370
- dus2 (tRNA dihydrouridine synthase Dus2): dus2delta (deletion, microscopy) PMID:28410370
- dus3: dus3delta (deletion, microscopy) PMID:28410370
- efc25: efc25delta (deletion, microscopy) PMID:28410370
- elc1 (elongin C): elc1delta (deletion, microscopy) PMID:28410370
- emc6: emc6delta (deletion, microscopy) PMID:28410370
- ent3: ent3delta (deletion, microscopy) PMID:28410370
- erv46: erv46delta (deletion, microscopy) PMID:28410370
- ess1: ess1delta (deletion, microscopy) PMID:28410370
- fah2: fah2delta (deletion, microscopy) PMID:28410370
- fan1: fan1delta (deletion, microscopy) PMID:28410370
- fas1: fas1delta (deletion, microscopy) PMID:28410370
- fep1: fep1delta (deletion, microscopy) PMID:28410370
- fft2: fft2delta (deletion, microscopy) PMID:28410370
- fio1: fio1delta (deletion, microscopy) PMID:28410370
- fml1: fml1delta (deletion, microscopy) PMID:28410370
- fsc1: fsc1delta (deletion, microscopy) PMID:28410370
- fsv1: fsv1delta (deletion, microscopy) PMID:28410370
- fus1: fus1delta (deletion, microscopy) PMID:28410370; fus1deltaC (partial_amino_acid_deletion, Not assayed or wild type, microscopy) PMID:35673994
- gal10: gal10delta (deletion, microscopy) PMID:28410370
- gdh2: gdh2delta (deletion, microscopy) PMID:28410370
- gef1: gef1delta (deletion, microscopy) PMID:28410370
- gmh5: gmh5delta (deletion, microscopy) PMID:28410370
- gmh6: gmh6delta (deletion, microscopy) PMID:28410370
- gut2: gut2delta (deletion, microscopy) PMID:28410370
- hob3: hob3delta (deletion, microscopy) PMID:28410370
- hst2: hst2delta (deletion, microscopy) PMID:28410370
- htr11: htr11delta (deletion, microscopy) PMID:28410370
- idp1: idp1delta (deletion, microscopy) PMID:28410370
- ima1: ima1delta (deletion, microscopy) PMID:28410370
- imp1: imp1delta (deletion, microscopy) PMID:28410370
- iqw1: iqw1delta (deletion, microscopy) PMID:28410370
- irc3: irc3delta (deletion, microscopy) PMID:28410370
- irs4 (ENTH/VHS domain protein): irs4delta (deletion, microscopy) PMID:28410370
- isn1: isn1delta (deletion, microscopy) PMID:28410370
- ist1: ist1delta (deletion, microscopy) PMID:28410370
- ivn1: ivn1delta (deletion, microscopy) PMID:28410370
- izh3: izh3delta (deletion, microscopy) PMID:28410370
- jmj2: jmj2delta (deletion, microscopy) PMID:28410370
- lam2: lam2delta (deletion, microscopy) PMID:28410370
- lcl3 (mitochondrial nuclease Lcl3, implicated in DNA repair): lcl3delta (deletion, microscopy) PMID:28410370
- les1: les1delta (deletion, microscopy) PMID:28410370
- leu3: leu3delta (deletion, microscopy) PMID:28410370
- lsb5: lsb5delta (deletion, microscopy) PMID:28410370
- mad2: mad2delta (deletion, microscopy) PMID:28410370
- maf1: maf1delta (deletion, microscopy) PMID:28410370
- mde1: mde1delta (deletion, microscopy) PMID:28410370
- mde3: mde3delta (deletion, microscopy) PMID:28410370
- med18: med18delta (deletion, microscopy) PMID:28410370
- mef2: gfm2delta (deletion, microscopy) PMID:28410370
- meu10: meu10delta (deletion, microscopy) PMID:28410370
- meu13: meu13delta (deletion, microscopy) PMID:28410370
- meu14: meu14delta (deletion, microscopy) PMID:28410370
- meu32: meu32delta (deletion, microscopy) PMID:28410370
- meu6: meu6delta (deletion, microscopy) PMID:28410370
- mfm1: mfm1delta (deletion, microscopy) PMID:28410370
- mgl1: mgl1delta (deletion, microscopy) PMID:28410370
- mgr3: mgr3delta (deletion, microscopy) PMID:28410370
- mit1: mit1delta (deletion, microscopy) PMID:28410370
- miy1: miy1delta (deletion, microscopy) PMID:28410370
- mlh1: mlh1delta (deletion, microscopy) PMID:28410370
- moc3: moc3delta (deletion, microscopy) PMID:28410370
- moe1: moe1delta (deletion, microscopy) PMID:28410370
- mss1: mss1delta (deletion, microscopy) PMID:28410370
- mto2: mto2delta (deletion, microscopy) PMID:28410370
- mug115: mug115delta (deletion, microscopy) PMID:28410370
- mug125: mug125delta (deletion, microscopy) PMID:28410370
- mug146: mug146delta (deletion, microscopy) PMID:28410370
- mug161: mug161delta (deletion, microscopy) PMID:28410370
- mug2: mug2delta (deletion, microscopy) PMID:28410370
- mug45: mug45delta (deletion, microscopy) PMID:28410370
- mug73: mug73delta (deletion, microscopy) PMID:28410370
- mug94: mug94delta (deletion, microscopy) PMID:28410370
- myo52 (myosin type V): myo52delta (deletion, microscopy) PMID:25825517
- naa20: naa20delta (deletion, microscopy) PMID:28410370
- naa35: naa35delta (deletion, microscopy) PMID:28410370
- nab3: nab3delta (deletion, microscopy) PMID:28410370
- nbs1 (Mre11 complex BRCT domain subunit Nbs1): nbs1delta (deletion, microscopy) PMID:28410370
- neo1 (flippase Neo1): neo1delta (deletion, microscopy) PMID:28410370
- nhp6: nhp6delta (deletion, microscopy) PMID:28410370
- not3: not3delta (deletion, microscopy) PMID:28410370
- npg1: npg1delta (deletion, microscopy) PMID:28410370
- nts1: nts1delta (deletion, microscopy) PMID:28410370
- nup131: nup131delta (deletion, microscopy) PMID:28410370
- nxt1: nxt1delta (deletion, microscopy) PMID:28410370
- oct1: oct1delta (deletion, microscopy) PMID:28410370
- opi10: opi10delta (deletion, microscopy) PMID:28410370
- osh3: osh3delta (deletion, microscopy) PMID:28410370
- osr1: osr1delta (deletion, microscopy) PMID:28410370
- otg3: otg3delta (deletion, microscopy) PMID:28410370
- otu1: otu1delta (deletion, microscopy) PMID:28410370
- oxr1: oxr1delta (deletion, microscopy) PMID:28410370
- pcy1: pcy1delta (deletion, microscopy) PMID:28410370
- pdi2: pdi2delta (deletion, microscopy) PMID:28410370
- pet127 (RNA metabolism pathway protein Pet127): pet127delta (deletion, microscopy) PMID:28410370
- pet3 (phosphoenolpyruvate transmembrane transporter Pet3): pet3delta (deletion, microscopy) PMID:28410370
- pex5: pex5delta (deletion, microscopy) PMID:28410370
- pho1: pho1delta (deletion, microscopy) PMID:28410370
- pho2: pho2delta (deletion, microscopy) PMID:28410370
- plb3: plb3delta (deletion, microscopy) PMID:28410370
- plb5: plb5delta (deletion, microscopy) PMID:28410370
- png3: png3delta (deletion, microscopy) PMID:28410370
- pnk1 (DNA kinase/phosphatase Pnk1): pnk1delta (deletion, microscopy) PMID:28410370
- ppk11: ppk11delta (deletion, microscopy) PMID:28410370
- ppk16: ppk16delta (deletion, microscopy) PMID:28410370
- prm1: prm1delta (deletion, microscopy) PMID:28410370
- ptc3: ptc3delta (deletion, microscopy) PMID:28410370
- pth1 (peptidyl-tRNA hydrolase Pth1): pth1delta (deletion, microscopy) PMID:28410370
- pus2: pus2delta (deletion, microscopy) PMID:28410370
- put2: put2delta (deletion, microscopy) PMID:28410370
- qcr6: qcr6delta (deletion, microscopy) PMID:28410370
- rad9: rad9delta (deletion, microscopy) PMID:28410370
- rav1: rav1delta (deletion, microscopy) PMID:28410370
- rdp1: rdp1delta (deletion, microscopy) PMID:28410370
- rec10: rec10delta (deletion, microscopy) PMID:28410370
- rga3: rga3delta (deletion, microscopy) PMID:28410370
- rhp1602: rhp1602delta (deletion, microscopy) PMID:28410370
- rhp26: rhp26delta (deletion, microscopy) PMID:28410370
- rif1: rif1delta (deletion, microscopy) PMID:28410370
- rik1: rik1delta (deletion, microscopy) PMID:28410370
- rip1: rip1delta (deletion, microscopy) PMID:28410370
- rng8 (protein Rng8): rng8delta (deletion, microscopy) PMID:28410370
- rng9: rng9delta (deletion, microscopy) PMID:28410370
- rpl2801: rpl2801delta (deletion, microscopy) PMID:28410370
- rpl44: rpl44delta (deletion, microscopy) PMID:28410370
- rqc1: rqc1delta (deletion, microscopy) PMID:28410370
- rrp2: rrp2delta (deletion, microscopy) PMID:28410370
- rtf2 (DNA replication termination factor Rtf2): rtf2delta (deletion, microscopy) PMID:28410370
- rud3: rud3delta (deletion, microscopy) PMID:28410370
- sac12: sac12delta (deletion, microscopy) PMID:28410370
- saw1: saw1delta (deletion, microscopy) PMID:28410370
- scp1: scp1delta (deletion, microscopy) PMID:28410370
- sds23: sds23delta (deletion, microscopy) PMID:28410370
- sec6102: ssh1delta (deletion, microscopy) PMID:28410370
- set10: set10delta (deletion, microscopy) PMID:28410370
- sgt2: sgt2delta (deletion, microscopy) PMID:28410370
- shk2: shk2delta (deletion, microscopy) PMID:28410370
- shy1: shy1delta (deletion, microscopy) PMID:28410370
- sil1: sil1delta (deletion, microscopy) PMID:28410370
- ski3 (Ski complex TPR repeat subunit Ski3): ski3delta (deletion, microscopy) PMID:28410370
- sks2: sks2delta (deletion, microscopy) PMID:28410370
- slm1: slm1delta (deletion, microscopy) PMID:28410370
- snf5: snf5delta (deletion, microscopy) PMID:28410370
- snf59: snf59delta (deletion, microscopy) PMID:28410370
- snt1: snt1delta (deletion, microscopy) PMID:28410370
- snt2: snt2delta (deletion, microscopy) PMID:28410370
- snx12: snx12delta (deletion, microscopy) PMID:28410370
- spo4: spo4delta (deletion, microscopy) PMID:28410370
- SPOM_SPAC1039.03: SPAC1039.03delta (deletion, microscopy) PMID:28410370
- SPOM_SPAC11D3.04C: SPAC11D3.04cdelta (deletion, microscopy) PMID:28410370
- SPOM_SPAC11D3.16C (uncharacterized protein): SPAC11D3.16cdelta (deletion, microscopy) PMID:28410370
- SPOM_SPAC144.17C: SPAC144.17cdelta (deletion, microscopy) PMID:28410370
- SPOM_SPAC15A10.07: SPAC15A10.07delta (deletion, microscopy) PMID:28410370
- SPOM_SPAC1687.21: SPAC1687.21delta (deletion, microscopy) PMID:28410370
- SPOM_SPAC16E8.05C: SPAC16E8.05cdelta (deletion, microscopy) PMID:28410370
- SPOM_SPAC17A2.10C: SPAC17A2.10cdelta (deletion, microscopy) PMID:28410370
- SPOM_SPAC1805.14: SPAC1805.14delta (deletion, microscopy) PMID:28410370
- SPOM_SPAC19B12.07C: SPAC19B12.07cdelta (deletion, microscopy) PMID:28410370
- SPOM_SPAC24H6.10C: aro4delta (deletion, microscopy) PMID:28410370
- SPOM_SPAC29A4.02C: SPAC29A4.02cdelta (deletion, microscopy) PMID:28410370
- SPOM_SPAC2E12.03C: SPAC2E12.03cdelta (deletion, microscopy) PMID:28410370
- SPOM_SPAC3A12.06C: SPAC3A12.06cdelta (deletion, microscopy) PMID:28410370
- SPOM_SPAC3C7.04: SPAC3C7.04delta (deletion, microscopy) PMID:28410370
- SPOM_SPAC513.02: SPAC513.02delta (deletion, microscopy) PMID:28410370
- SPOM_SPAC664.13 (uncharacterized protein): SPAC664.13delta (deletion, microscopy) PMID:28410370
- SPOM_SPAC6B12.04C: SPAC6B12.04cdelta (deletion, microscopy) PMID:28410370
- SPOM_SPAC6F6.04C: SPAC6F6.04cdelta (deletion, microscopy) PMID:28410370
- SPOM_SPAC6F6.13C: SPAC6F6.13cdelta (deletion, microscopy) PMID:28410370
- SPOM_SPAC869.04: SPAC869.04delta (deletion, microscopy) PMID:28410370
- SPOM_SPAC8E11.10: SPAC8E11.10delta (deletion, microscopy) PMID:28410370
- SPOM_SPAC9.07C: SPAC9.07cdelta (deletion, microscopy) PMID:28410370
- SPOM_SPAC922.05C (transporter): SPAC922.05cdelta (deletion, microscopy) PMID:28410370
- SPOM_SPAC977.15: SPAC977.15delta (deletion, microscopy) PMID:28410370
- SPOM_SPACUNK4.17 (NAD-binding dehydrogenase family protein): SPACUNK4.17delta (deletion, microscopy) PMID:28410370
- SPOM_SPAPB1A10.13: SPAPB1A10.13delta (deletion, microscopy) PMID:28410370
- SPOM_SPAPB24D3.07C: SPAPB24D3.07cdelta (deletion, microscopy) PMID:28410370
- SPOM_SPAPB2C8.01: pfl10delta (deletion, microscopy) PMID:28410370
- SPOM_SPBC119.16C (uncharacterized protein): den11delta (deletion, microscopy) PMID:28410370
- SPOM_SPBC1683.04: ghf3delta (deletion, microscopy) PMID:28410370
- SPOM_SPBC1683.12: SPBC1683.12delta (deletion, microscopy) PMID:28410370
- SPOM_SPBC16A3.14: SPBC16A3.14delta (deletion, microscopy) PMID:28410370
- SPOM_SPBC19C2.10 (BAR adaptor protein): SPBC19C2.10delta (deletion, microscopy) PMID:28410370
- SPOM_SPBC337.11: SPBC337.11delta (deletion, microscopy) PMID:28410370
- SPOM_SPBC359.01: SPBC359.01delta (deletion, microscopy) PMID:28410370
- SPOM_SPBC8E4.03: agm3delta (deletion, microscopy) PMID:28410370
- SPOM_SPCC1494.01: SPCC1494.01delta (deletion, microscopy) PMID:28410370
- SPOM_SPCC162.02C (AMP-binding dehydrogenase): SPCC162.02cdelta (deletion, microscopy) PMID:28410370
- SPOM_SPCC1672.09: SPCC1672.09delta (deletion, microscopy) PMID:28410370
- SPOM_SPCC18.17C: hsm3delta (deletion, microscopy) PMID:28410370
- SPOM_SPCC24B10.03: SPCC24B10.03delta (deletion, microscopy) PMID:28410370
- SPOM_SPCC594.04C: SPCC594.04cdelta (deletion, microscopy) PMID:28410370
- SPOM_SPCC663.15C: SPCC663.15cdelta (deletion, microscopy) PMID:28410370
- SPOM_SPCC736.13: SPCC736.13delta (deletion, microscopy) PMID:28410370
- SPOM_SPCC757.04: SPCC757.04delta (deletion, microscopy) PMID:28410370
- SPOM_SPCC757.11C: SPCC757.11cdelta (deletion, microscopy) PMID:28410370
- srk1: srk1delta (deletion, microscopy) PMID:28410370
- srm1: srm1delta (deletion, microscopy) PMID:28410370
- ssd2 (succinate-semialdehyde dehydrogenase): ssd2delta (deletion, microscopy) PMID:28410370
- ssp1 (calcium/calmodulin-dependent (CaMKK) protein kinase Ssp1): ssp1delta (deletion, microscopy) PMID:28410370
- stg1: stg1delta (deletion, microscopy) PMID:28410370
- sut1: sut1delta (deletion, microscopy) PMID:28410370
- swd2: swd2delta (deletion, microscopy) PMID:28410370
- swi6: swi6delta (deletion, microscopy) PMID:28410370
- syj2: syj2delta (deletion, microscopy) PMID:28410370
- tad1: tad1delta (deletion, microscopy) PMID:28410370
- tae1: tae1delta (deletion, microscopy) PMID:28410370
- tea1: tea1delta (deletion, microscopy) PMID:28410370
- tea4: tea4delta (deletion, microscopy) PMID:28410370
- tgd1: gal102delta (deletion, microscopy) PMID:28410370
- tgp1: tgp1delta (deletion, microscopy) PMID:28410370
- the13: the13delta (deletion, microscopy) PMID:28410370
- tls1: tls1delta (deletion, microscopy) PMID:28410370
- tos4 (transcription factor): tos4delta (deletion, microscopy) PMID:28410370
- trk2: trk2delta (deletion, microscopy) PMID:28410370
- tsc2: tsc2delta (deletion, microscopy) PMID:28410370
- tsn1: tsn1delta (deletion, microscopy) PMID:28410370
- twf1 (twinfilin): twf1delta (deletion, microscopy) PMID:28410370
- ubp5 (ubiquitin hydrolase Ubp5): ubp5delta (deletion, microscopy) PMID:28410370
- ure2: ure2delta (deletion, microscopy) PMID:28410370
- ure4: ure4delta (deletion, microscopy) PMID:28410370
- utp16: utp16delta (deletion, microscopy) PMID:28410370
- uve1: uve1delta (deletion, microscopy) PMID:28410370
- vms1: vms1delta (deletion, microscopy) PMID:28410370
- vps20: vps20delta (deletion, microscopy) PMID:28410370
- vrp1: vrp1delta (deletion, microscopy) PMID:28410370
- wdr21: wdr21delta (deletion, microscopy) PMID:28410370
- wdr83: wdr83delta (deletion, microscopy) PMID:28410370
- whi5: whi5delta (deletion, microscopy) PMID:28410370
- win1: win1delta (deletion, microscopy) PMID:28410370
- wwm1 (protein wwm1): wwm1delta (deletion, microscopy) PMID:28410370
- yap18: yap18delta (deletion, microscopy) PMID:28410370
- yip5: yip5delta (deletion, microscopy) PMID:28410370
- yps1 (yapsin Yps1): yps1delta (deletion, microscopy) PMID:28410370
